Organism: Homo sapiens
Source: Harmonizome dataset GO Molecular Function Annotations
Set type: molecular function
Association: gene-molecular function associations from curated gene annotations
Measurement: association by literature curation

Genes (8):
CNOT2, FAM89B, HDGF, NR1D1, PER2, PHF12, RORA, SIX3

Gene list: transcription corepressor binding
Interacting selectively and non-covalently with a transcription corepressor, any protein involved in negative regulation of transcription via protein-protein interactions with transcription factors and other proteins that negatively regulate transcription. Transcription corepressors do not bind DNA directly, but rather mediate protein-protein interactions between repressing transcription factors and the basal transcription machinery. (Gene Ontology, GO_0001222)
Link: http://amigo.geneontology.org/amigo/term/GO:0001222
